Organism: Homo sapiens
Source: Harmonizome dataset CCLE Cell Line Gene CNV Profiles
Set type: cell line
Association: gene-cell line associations by copy number variation of gene across cell lines
Measurement: copy number variation by microarray

High copy number (927):
SETD7, RAB33B, SCOC-AS1, SLC7A11-AS1, PCDH18, SCOC, PABPC4L, LINC00616, MGST2, CLGN, WDR43, DUX4L7, SLC7A11, NOCT, LINC00499, NAA15, ELF2, IL15, TBC1D9, ELMOD2, UCP1, INPP4B, SMARCA5, GUSBP5, MGARP,
NDUFC1, FREM3, GYPE, GYPB, GYPA, OBI1-AS1, TLL1, APELA, FAM218A, TMEM192, TRIM60, TRIM61, MIR578, MSMO1, GK3, SPOCK3, TAF1, GJB1, CXorf65, NONO, ZMYM3, SNX12, FOXO4, ITGB1BP2, IL2RG,
ARR3, MED12, DLG3, KIF4A, NLGN3, PDZD11, GDPD2, RAB41, P2RY4, AWAT1, MIR676, AWAT2, OTUD6A, MIR3688-2, MIR3688-1, RAPGEF2, FNIP2, SPMIP2, NOAZFP, RNF150, CLCN3, HPF1, NEK1, AADAT, MFAP3L,
ANXA10, CBR4, DDX60, DDX60L, LOC100506085, PALLD, OR2J2, SMIM31, USP38, TMA16, NPY1R, NPY5R, TKTL2, MAML3, LOC340017, GRIA2, COXFA4, TEX11, ETFDH, C4orf46, PPID, DGAT2L6, EDA, TMEM144, GASK1B,
PTCHD4, PHF14, SH3RF1, IGBP1, CRPPA-AS1, CPE, TMEM106B, ARL4A, SCIN, ITGB8, FERD3L, TWIST1, NAF1, ANP32CP, LOC100134868, KLHL2, SP8, GLRB, BZW2, SLC7A3, THSD7A, TMEM273, FAM170B, FAM170B-AS1, MIR4294,
VSTM4, LRRC18, MEOX2, PER3P1, OSBPL3, GSDME, NPY, PALS2, WASF2, NPVF, CYCS, SPMIP4, CLK2P1, FAM221A, CCDC126, RPS2P32, TRA2A, GPNMB, MALSU1, NUP42, IGF2BP3, ANKMY2, SOSTDC1, LOC100506178, SNORD93,
IL6, TOMM7, HYCC1, FAM182A, PRPS1L1, SNX13, RPL23P8, SP4, CDCA7L, ABCB5, MIR4656, AP5Z1, FOXK1, TMEM196, MACC1-AS1, MACC1, CARD17P, GAB1, LINC00273, TSPAN13, AGR2, MMUT, LRRC72, RXFP1, CDC26,
ZDHHC4, INTS15, ZNF853, ZNF12, GRID2IP, FAM220A, RAC1, KDELR2, DAGLB, WDFY4, CYTH3, PMS2CL, ICA1, PSMG3, TFAMP1, PSMG3-AS1, MIR3146, POLR1F, KLHL7-DT, AASDHPPT, KBTBD3, GLYATL3, ATP10D, RAPGEF5, FOXI3,
EIF2AK3, SPMIP9, THNSL2, FABP1, SMYD1, KRCC1, MIR4780, VWDE, MARCHF1, TMPRSS2, MIOS, RPA3, AGR3, UMAD1, CENPQ, GLCCI1, AIMP2, EIF2AK1, USP42, DGKB, MRM2, NUDT1, SNX8, CHST12, ELFN1,
MIR4655, EIF3B, MAD1L1, SMIM20, CRPPA, KLHL7, INTS1, MAFK, TMEM184A, MICALL2, CARD11, PDGFC, PAPOLB, RADIL, AHR, PGBD3, DRGX, SLC18A3, C10orf71, CHAT, MMD2, MSANTD4, ERCC6, MIR4275, TBC1D19,
OCM, STIM2, DNAH11, RNF216P1, RBAKDN, RBAK-RBAKDN, RBAK, LGI2, SEPSECS, CCKAR, SLC29A4, SEPSECS-DT, RPIA, CCDC149, MIR4436A, ANKRD36BP2, RBPJ, PI4K2B, SEL1L3, PMS2, AMZ1, TTYH3, BRAT1, MIR4648, LFNG,
RNF216-IT1, TNRC18, RNF216, FCRL5, FCRL4, DHX15, MIR573, PPARGC1A, FCRL2, FCRL3, ACTB, FSCN1, FBXL18, MIR589, ANKRD30BP2, C1GALT1, ANAPC4, ZCCHC4, SLC34A2, NXPH1, LOC100505912, KCNIP4-IT1, STK31, MIR339, ADGRA3,
CNGA1, NIPAL1, TXK, SLAIN2, PDGFA, FLJ44511, CARD18, ZNF815P, HDAC9, GRIA4, FOXL3-OT1, LOC442497, GBA3, FAM20C, WIPI2, SOD3, GNA12, ZFAND2A, UNCX, NPHP4, LOC100131257, COL28A1, GET4, ADAP1, SUN1,
PRKAR1B, DNAAF5, STEAP1B, CFAP52, DHRS7C, SLC10A4, ZAR1, GPR146, GPER1, LOC100506122, NFXL1, CORIN, IQCE, NTN1, RCVRN, RNU6-71P, GLP2R, USP43, LINC01446, GUCY1A2, HSP90AA6P, HPVC1, CLPS, CCZ1, OCIAD1,
OCIAD2, CHLSN, PKHD1, SCO1, MAGOH2P, ADPRM, TMEM220, MYH3, MYH4, MYH1, FSTL5, CYP2W1, COX19, MYH2, MYH13, MYH8, MIR4291, WWC2, ADGRF4, OPN5, CWH43, ANK2, TRIML2, ZFP42, TRIML1,
PIRT, TMEM238L, KCNH5, VSTM2A-OT1, VSTM2A, FRYL, CLPSL1, BARX1, STX8, NUTM2F, ZNF169, PTPDC1, ALG10B, PCDH7, WDR89, NAA30, CCDC198, GAS7, LOC643923, KIAA0586, DACT1, TOMM20L, TIMM9, ARID4A, PSMA3,
PSMA3-AS1, GPR135, L3HYPDH, JKAMP, GPHB5, FGGY, ACAT1, ZNF890P, CD2AP, DAAM1, CUL5, RHOJ, ADGRF2P, RASL11B, LINC01618, TNFRSF21, ADGRF1, ELMOD1, SLN, MIRLET7D, MIRLET7A1, MIRLET7F1, LINC02603, DHRS7, PCNX4,
PPM1A, SGPP1, SYNE2, HSP90AA4P, LOC100132077, PPP2R5E, SIX1, SIX6, C14orf39, ALKBH8, SERTAD4BP, TRMT5, ACTR10, CCDC175, LRRC66, SGCB, RAB39A, ZNF18, SIX4, NPAT, SACK1B, MNAT1, CDC50B, ERVMER34-1, MIR4449,
SNORA26, DANCR, TRG-AS1, FRG1, ATM, PPAT, PAICS, AASDH, ARL9, SRP72, SHISA6, DNAH9, ETV1, DUX4L4, SLC38A6, PHF2, RTN1, SYT16, DCUN1D4, SPATA18, HIF1A-AS2, SNAPC1, SEC61G, EXOC1, CEP135,
USP46, REST, THAP1, SPMAP2L, CHRNA6, C11orf65, PYHIN1, OR6K6, OR6N1, OR6K2, OR6N2, SLC35F4, OR6K3, OR10Z1, MNDA, SPTA1, ARMH4, MIR4469, RNF170, SPINK2, MIR744, HIF1A, MAP2K4, LOC644145, ALG1L2,
NOA1, POLR2B, IGFBP7, LGALS9B, CRACD, MEIS3P1, SCFD2, OR10J3, AIM2, FCER1A, IFI16, CADM3, CADM3-AS1, ACKR1, PRKCH, OR6Y1, OR10X1, OR6P1, HOOK3, SLC35F2, LINC03033, GINS4, GOLGA7, MIR1288, GPAT4,
EGFR-AS1, PDCL2, NMU, FRG2, ELAC2, CDRT15L2, SHLD2P3, UBB, CENPV, SYT15, MIR548AA2, MIR548D2, LINC00670, MYOCD, CDRT15P1, GPRIN2, COX10-DT, ARHGAP44, EGFR, MIR486-1, NKX6-3, PIGL, TTC19, KDR, ZSWIM7,
CCZ1B, ADORA2B, TBC1D26, MTRNR2L1, HS3ST3A1, CDRT15P2, CYP1B1, SRD5A3-AS1, TMEM165, CLOCK, SNORD65, TRPV2, SNORD49B, SNORD49A, POTEA, ATL2, FLJ36000, FNTA, HGSNAT, POMK, CHRNB3, SMIM19, RNU6-35P, ZNF287, LINC03147,
NCOR1, ZNF286A, CPNE8, POU4F2, FBXO11, SRD5A3, C21orf91, SMCR5, CYP1B1-AS1, ERBB3, FIP1L1, TMEM11, NATD1, CCDC144CP, LINC01060, HNRNPLL, C21orf91-OT1, VDAC3, FOXN2, PPP1R21, HOPX, LHCGR, STON1, OR10K2, OR10T2,
OR10R2, OR10K1, KIT, CD1B, CD1E, GEMIN6, LOC375196, DHX57, MORN2, ARHGEF33, SOS1, EFEMP1, MIR216A, MIR217, SNHG29, LRRC75A, MIR33B, SREBF1, PLAT, LNX1-AS1, LNX1-AS2, MIRLET7C, MIR99A, CDKL4, USP22,
LRPPRC, LNX1, CALM2, DKK4, MSH6, LINC01118, LINC01121, LSM6, MCFD2, LINC01095, SLC10A7, TTC7A, LINC01119, GTF2A1L, CCDC144NL, KRT16P3, MIR548AD, DHRS7B, MGC12916, RMDN2, CDRT15, SLC20A2, ZNF827, FGG, FGB,
FGA, CCDC85A, MIR4731, CD1C, CD5L, CD1A, NUP43, PEMT, LOC646268, MIR216B, POLB, CFAP36, PPP4R3B, LOC388942, TOM1L2, STON1-GTF2A1L, KCNG3, KCNJ18, KCNJ12, AP3M2, POTEM, LOC728819, GSX2, ABCG5, DYNC2LI1,
MIEF2, SHMT1, SMCR8, PLEKHH2, STPG4, MAP4K3, KCNK12, MIR559, EPCAM, RNU6-33P, RNU6-34P, LINC01549, FCRL1, PREPL, PPM1B, SIX3, SIX2, TTC29, ERLEC1, CHAC2, ECRG4, MIR548T, SLC3A1, UXS1, LRAT,
RBM46, LINC02898, MAB21L2, CCDC88A, ZNF624, MAP2K3, COX10, DCHS2, HS3ST3B1, C4orf51, MMAA, SLC8A1, PLRG1, PNPT1, SPECC1, FSHR, SACK1G, SFRP2, PCMT1, FLII, ATPAF2, GID4, LLGL1, ALKBH5, MYO15A,
PDGFRA, CD1D, DRG2, EDNRA, KIRREL1, MIR125B2, AKAP10, MTA3, FBXW10, TVP23B, PLPPR5, ABCG8, FOXO3B, RPL21P44, CHIC2, MIR3682, LOC728730, GPR75, PSME4, TOP3A, OXER1, ARFIP1, HAAO, TLR2, RNF175,
CXADR, TMEM178A, GPR75-ASB3, SRBD1, ASB3, MIR4799, BTG3, IKBKB, FAM27E5, CAMKMT, TMEM247, ATP6V1E2, RHOQ, CRIPT, PIGF, PLD6, COPS3, ABCE1, ANAPC10, MSH2, TVP23C, TEKT3, KRT17P5, PRPSAP2, TTC3,
DRC3, THUMPD2, ANK1, ALDH3A1, ANXA2P1, FHDC1, MIR3140, MND1, CDRT4, TMEM184C, TIGD4, TMEM154, TMEM131L, SNX7, RAI1, SLC5A10, NCK2, CWF19L2, RGPD3, FLCN, RASD1, TRIM2, PKDCC, ST6GAL2, SOCS5,
DCLK2, NT5M, EPAS1, MED9, OTUD4, TNFRSF13B, MPRIP, UGP2, LINC00309, TSPYL6, TRIM16L, SERTAD2, SMAD1, LOC339807, ACTR2, TEC, LOC285000, GATB, TBC1D28, CDRT7, LATS1, EVPLL, PMP22, KAT6A, SLC47A2,
ARHGAP10, ALDH3A2, ULK2, COX7A2L, PRKCE, ZNF286B, PRSS48, MIR4453, MIR4453HG, TVP23C-CDRT4, SLC1A4, LOC400958, CEP68, PLGLA, TSLIG2, DBIL5P2, OTX1, LOC100132215, POU3F3, VPS54, LOC100129620, LGALSL, RTN4, SLC8A1-AS1, RAB1A,
MIR4434, AFTPH, MIR99AHG, MRPS9, MDH1, FAM161A, CCT4, MIR5192, TMEM17, PRMT9, RPL23AP32, B3GNT2, ZBTB24, LINC02693, GPR45, TGFBRAP1, WDPCP, FHIP1A, EPN2-AS1, EPN2-IT1, HHIP, FAM106A, SLC47A1, LIPI, COMMD1,
GABRA4, SH3D19, EML4, CSF1, COX7B2, SNORD73A, FBXW7, PANTR1, CIMIP6, FHL2, EPS8L3, GSTM3, LINC01114, LINC01102, LOC100287010, HSPA13, FBXW10B, ANKRD20A11P, RNF112, NRIP1, MFAP4, MIR1180, MAPK7, B9D1, XPO1,
COMMD8, RPS3A, CCDC144BP, LINC00293, EPN2, AK9, ABCC13, SAMSN1, EHBP1, SAMSN1-AS1, LOC388813, EML6, SNORA70B, PEX13, LOC100287846, VRK2, GRAP, DOCK10, ATG16L2, STARD10, MIR4692, BRINP2, AKNAD1, RBM11, FANCL,
PRB2, RPL31

Low copy number (407):
OR5D13 OR5L2 GLRA3 OR5AP2 TTC17 OR2H2 HMGB2 OR8K1 OR4C46 OR8K3 ASTN2-AS1 OR5I1 MYRIP CEP44 OR5AS1 OR8K5 OR5L1 OR8H3 OR8H2 OR5D18 OR5D14 OR5D16 SNORD32B OR4A15 OR4A16
OR8U8 OR8U1 OR5T1 OR5T3 OR5W2 OR5T2 MATCAP2 MIR129-2 OR8H1 OR5M10 OR9G9 LOC100507205 OR10AG1 HNRNPKP3 SCRG1 RIT2 OR7E5P OR8J3 MIR4276 SAP30 OR8J1 TSPAN6 OR9G1 OR8U3 OR9G4
OR4A5 OR5M1 OR5M3 OR5M9 OR5M8 OR8I2 TRIM51 API5 MIR670 TRIM48 OR4C15 OR5M11 OR4C16 OR5AR1 OR5J2 HPGD OR5F1 FBXO8 LPP GALNT7 C10orf90 MYOZ1 DUSP13B ZSWIM8-AS1 NDST2
SH3GL2 SGCD TRIM51HP LRRC4C ACSM2B ASTN2 REEP3 JMJD1C-AS1 PWRN2 SYNPO2L AGAP5 POFUT4 CHCHD1 ZSWIM8 MSS51 USP54 SH3RF3 DUSP29 PLAU C10orf55 CAMK2G LOC283693 HAND2-AS1 SAFB HAND2
KATNAL1 MIR1296 ELMO1 NPSR1 SEC24C GLUD1P3 BMS1P4 SLC38A2 SYNPO2 SPRED2 ZFHX3 ADCY5 ANXA7 TSLIG1 ZBTB8B RBBP4 TSSK3 FAM229A BSDC1 FAM167B DCDC2B MTMR9LP CCDC28B IQCC TMEM234
EIF3I TMEM39B NPSR1-AS1 PPP3CB KDM4C CELF4 AP3M1 SLC38A4 MIR548AN RHOU SYNC HDAC1 MARCKSL1 ZBTB8A LCK TXLNA KPNA6 YAF2 ZCRB1 VCL C9orf152 LIN52 TWF1 LINC00938 SCAF11
LOC285692 WDR47 FLT3 PUS7L IRAK4 KAT6B LOC100631378 UMODL1 PRICKLE1 LRRK2 PPHLN1 TEAD1 GXYLT1 MIR3679 BCL2 TNR DBX2 RACGAP1P1 ARID2 PLEKHA8P1 PNMA3 COL5A1 CCNT2-AS1 ACMSD CCNT2
MAP3K19 FAT2 GOLGA6L4 LOC339622 RAB3GAP1 LOC100507600 DARS1 CXCR4 UBE2Q2P16 OCA2 SLC39A12 YY1P2 MIR128-1 SLC38A1 ANO6 MCM6 LCT NLRP2 NXPH2 D21S2088E LINC00317 CNTN1 SPOPL JMJD1C NELL2
ADAMTS20 UBXN4 LINC00308 ADK HERC1 KYNU KIR3DL2 CSMD2 FOXD4 HNMT EXD3 CTBP2 LINC00320 TMEM117 ZRANB3 LRRC19 SENCR KCNJ1 FLI1 LARGE1 KIF5C MMADHC LINC00907 ZEB2-AS1 KCNJ5-AS1
LOC440300 GOLGA2P7 MTHFD1L IFNK C9orf72 RND3 PDZRN4 EPC2 ZEB2 PLAA IFT74 ARHGAP32 ANK3 KCNJ5 CAAP1 PABPC1P2 LYPD6 BARX2 MOB3B EQTN MIR876 TEX41 MIR873 R3HDM1 MAPK10
ACVR2A ORC4 OR4C11 ZNG1A IL1RAPL2 TP53AIP1 COL23A1 QTMAN RIPPLY1 ARHGAP15 SLC2A13 TUSC1 TMPRSS15 RADX TBC1D8B MORC4 DNAAF6 RBM41 PRPS1 COL4A5 PSMD10 PBDC1 TAS2R43 PML CYSLTR1
TAF9B PGK1 COX7B PGAM4 MAGT1 MAGEE2 TTC3P1 TMEM163 RNF128 PWWP3B CLDN2 TRPC5OS TEX13B TSC22D3 IRS4 VSIG1 MAGEE1 LOC100506422 TCEAL4 TCEAL3 TCEAL1 MIR384 ALG13 COL4A6 TNMD
LINGO2 TGIF2LX UBE2DNL SATL1 NXF4 GPRASP2 TCEAL6 BEX5 TCEAL5 TCEAL9 BEX2 TCEAL7 RAB40A BEX3 TMEM31 BEX4 TCEAL8 FGF16 FAM149A ATP7A FARP1 KCNE5 NXT2 NUP62CL SERTM2
GUCY2F ATG4A PCDH19 POF1B ZNF711 RAB40AL ARMCX5-GPRASP2 TMSB15A GPRASP3 GPRASP1 LINC00630 ARMCX5 ZMAT1 ARMCX1 ESX1 BEX1 MORF4L2 MORF4L2-AS1 TMSB15B RTL3 MIR4329 SRPX2 CAPN6 TRPC5 CRIPTO3
DCX RTL9 TENT5D TCEAL2 HNRNPH2 RPL36A BTK TAF7L RPL36A-HNRNPH2 ARMCX2 ARMCX4 GLA TIMM8A KIR2DS4 LPAR4 CPXCR1 ATRX LOC642423 ABCA9 ABCA8 AMOT MIR4524A MIR4524B ABCA10 NOX1
CSTF2 SYTL4 SNORD96B AMMECR1 POU3F4 ABCA5 XKRX MIR4318 MIR548M CYLC1 HDX ARMCX3 ARMCX6 ZCCHC18 LOC286437 FAM199X SLC25A53 PLP1 GLRA4 H2BW2 MIR4328 P2RY10 ABCA6 TEK CENPI
TMEM35A TRMT2B KLHL4 EIPR1 NRK SERPINA7 ACSL4

Gene list: NCIH1838
disease: adenocarcinoma; non-small cell lung cancer (Cell Line Ontology, CLO_0008023)
